# SP2 (Sp2 transcription factor)

Organism: Homo sapiens
Source: ChEA3, ARCHS4 co-expression library
Content: the 300 genes whose expression follows the factor's most closely across public RNA-seq samples

Co-expressed genes (300):
FBRS, MED25, FMNL1, TGFB1, PACS1, WAS, ZNF865, GPSM3, RARA, ARRB2, GMIP, ZYX, ELF4, ARHGEF1, AKNA, GRK2, SF1, CRTC2, EFHD2, PPP1R18, SHKBP1, PXN, SBNO2, CSK, STK40,
ABTB1, WDTC1, ADGRE5, PPP6R1, RNF44, CIC, SPI1, SF3A2, R3HDM4, ARHGAP45, ZDHHC18, RIN3, MOB3A, NBEAL2, MBD6, PBX2, SF3A1, SH3BP1, VASP, GNAI2, PRR12, LSP1, GRK6, LRP10, MARK2,
ZBTB7B, SIPA1, WIPF1, CORO1A, PRKD2, DOK3, RAVER1, MYO1F, ARHGAP30, ATXN2L, ARAP1, NADK, SRCAP, POM121, ATP6V0C, REXO1, KMT2B, SMAP2, NFAM1, XPO6, WBP2, ICAM3, FGD3, DCAF15, HNRNPUL1,
ADAM8, LRCH4, EHBP1L1, UBALD2, STAT6, HLA-B, MED15, STXBP2, RAC2, CCDC97, RHOG, LIMD2, RAB5C, FAM157A, RAB43, FBRSL1, MLLT6, STK10, RAB1B, ABCA7, PPP1R9B, YPEL3, CTDNEP1, NCF1C, LILRB3,
CNOT3, GNB2, PRR14, CEACAM3, DNM2, CXCR1, PRKCD, SUN2, ZMIZ2, HLA-E, UNC13D, TYK2, MBOAT7, CSNK1G2, CHERP, PCBP1, CFP, KLF2, HCFC1, HLA-A, FGR, HLA-C, BCL9L, LENG8, KMT2D,
PRKACA, SETD1B, MEF2D, PHOSPHO1, HCLS1, CD37, RAB35, NCF1, LCP2, FLOT2, PIK3CD, CYTH4, GSK3A, EVI2B, EHD1, NDOR1, SECTM1, CCDC88B, ARHGAP27, CXCR2, NCF1B, SF3B4, MSN, CLASRP, HCK,
FAM78A, RASGRP2, RASGRP4, TNFRSF1B, ARHGAP4, SLC44A2, PTPN23, PRRC2A, CPSF7, KDM6B, DPEP2, RAB11B, LILRB2, MMP25, OGFR, ADGRG3, MAP3K11, TNFRSF10C, LRRC25, ERF, TCIRG1, RBM38, TFE3, DENND4B, PTPN6,
SETD1A, SRRM2, CYTH1, ATG16L2, PLCB2, RNF167, ARHGDIA, TMEM259, RGS14, RAPGEF1, RNF166, ITGB2, TBC1D10C, CAMTA2, BAG6, TLE3, LITAF, BCL3, PKN1, ATP2A3, NCOR2, PATL1, NCF4, FRAT1, SIRPB1,
MAP3K3, PCNX3, FPR1, RASAL3, PILRA, SAP25, EML3, TFEB, ADGRE3, GLT1D1, ALOX5, S1PR4, OSCAR, CSF3R, DENND1C, DHX34, TRIM25, SZRD1, TMC8, SLC12A9, AP5B1, SIGLEC5, PSD4, MYADM, NCF2,
MYO1G, KLF13, IFITM2, ABHD17A, MYO9B, ANXA11, GATAD2A, UBALD1, LCP1, CTDSP1, ZNF467, POM121C, LAPTM5, RPL28, RXRA, CREBBP, SART1, ZFAND3, LILRA1, FPR2, CCDC88C, XAB2, ANAPC2, STAT5B, TAGLN2,
APBB1IP, TMC6, TLN1, ARAF, KLF16, IMPDH1, PITPNM1, SCAF1, P2RY13, IKZF1, HRH2, IL4R, RASA3, TNIP1, PPP1R12C, TSC22D4, ITGAL, LGALS9, SASH3, RAB7A, RASSF5, SMG7, EEIG1, ARHGEF2, TEPSIN,
SIRPB2, C5AR1, ZNF646, KDM2A, TICAM1, ULK1, SEMA4D, CNN2, IL17RA, MINK1, LYN, NFKB2, SMCR8, MRTFA, SIGLEC14, COTL1, CIZ1, ELL, CARMIL2, RGS19, SEC14L1, DYSF, FCGR3B, PTK2B, GGA3
